Transcription factor: ZNF717 (zinc finger protein 717)
Species: Homo sapiens
Database: ChEA3 tissue library, lymphatic
Content: genes co-expressed with the factor in samples of this tissue

Co-expressed genes (299):
TANGO6, ZNF813, GPATCH2L, SYNJ2BP, GUSBP1, C3orf38, GS1-124K5.8, ATP2C2, ZNF605, RP11-1023L17.1, CREB1, RIC1, CROCCP3, STXBP4, PARG, HMBOX1, RP11-113D6.10, FAM91A3P, TMEM62, DMAC2L, GNRHR, AP005242.1, GANC, KCNJ13, ZKSCAN2,
HERC2P4, BX004987.1, DUSP19, CCDC180, ANKRD20A11P, FBXW8, LINC00680, ZFP90, UOX, RBBP4P2, TMC3, PDPK2P, BRI3BP, RP4-777O23.3, PCBP2, ANO5, DET1, RP11-504P24.3, DNAL1, CAPN3, CCDC150P1, LRIG2, PGGT1B, FDPSP7, IPO5P1,
MOSMO, SLC30A5, RPS4XP16, ERVMER34-1, OR2C3, ZNF518A, RP11-458D21.5, TAF1, PCDHGA1, RP11-177B4.1, LRRC37BP1, SUGT1P2, ADAM7, RNY4P13, POLR1HASP, ANKRD20A5P, SLC71A3P, ZNF525, PDPK1, GPR79P, OBI1, SCAMP1, ST7, CSPG4P10, EIF4ENIF1,
ZBTB45P1, CCDC200, LIMD1, KIAA1614, ZNF133, STRIP1, ZNF322, TAOK1, PARGP1, FER1L5, CTD-2666L21.1, RP11-27I1.4, CECR7, ERCC4, CSAG3, RBM12B, BMS1P4, ALG1L2, RP11-50E11.2, PKD1L3, MLYCD, NBPF1, RP11-894J14.5, WDR70, AC004381.8,
R3HDM2, CADM3, JRK, RP11-55J15.2, ZNF765, AC018735.1, LINC01347, CC2D2B, ROCK1, XX-CR54.1, BRD3OS, NUPR2, RP5-1021I20.4, ZNF761, KIF27, TUBA3E, AC096579.13, LRRC8B, PFN1P3, PFN1P6, AC009120.3, CWC15, AF011889.5, RP11-574E24.3, SUGT1,
CCDC196, ZNF154, RP11-402G3.3, RP11-505K9.4, RP11-6B6.3, RP11-848G14.2, XX-FW81066F1.2, Z97634.3, HLA-L, RP11-23J9.6, RP11-195F19.5, RP11-453E17.3, BP-21264C1.1, PSPC1P1, OR5BK1P, KDM4A, RP11-611O2.3, UNC119B, ARMH4, DEFB109D, MRPS31P4, GFOD3P, TPTE, TUBA3C, ZMYM4,
AC010547.9, HAPSTR1, ALX3, SMIM26, INHCAP, RP11-407P15.1, GLUD1P2, CST13P, OR7E47P, RP11-550I24.3, RPS21P4, RP11-382B18.5, MRPL35P3, TBC1D14, MATN1, C16orf82, IFT70B, CXorf51B, H2BC1, THUMPD3, RP11-266K4.1, TMEM260, PDZK1P1, RP13-210D15.9, RP11-402G3.5,
FBXO24, RP5-937E21.8, ZNF254, INCA1, RP11-23J9.7, AC068279.3, RPL23AP87, RP11-369J21.13, ZFY, CSNK1G1, INSL6, DCP1A, SEPTIN14P19, CDIPTOSP, PPP1R2P1, MLEC, WASHC2EP, RPL23AP34, RAB28P5, RP11-343C2.7, RP11-690I21.3, NBEA, HSFY2, L3HYPDH, AC005779.2,
ABO, TRGV1, ZNF550, AC007875.2, HCG27, CTD-2547E10.6, RP11-111F5.5, ANKRD18CP, SLC25A51, ATE1OSP, ST3GAL1P1, AC010980.2, ZNF705EP, RP11-381O7.3, RP13-33H18.1, ASCL5, PFN1P4, HCG22, SMURF2P1, XXBAC-BPG32J3.20, LRRC7, RP1-283E3.4, CERS6, PDXDC1, LINC00674,
RNASE11, CATSPERZ, ZNF969P, RP11-262H14.11, TSSK1B, TUBA3D, ZBTB35, RP11-236F9.2, NBPF5P, MRPL46, ABHD16A, AC016582.2, PDXDC2P, SLC25A24P1, TRPC5OS, ZC3H6, C1QTNF9B, RP11-74M13.5, AC007272.3, BMS1, RP11-84A14.6, RP11-43F13.1, MRPS31P5, RP11-403I13.9, RP11-403I13.4,
RP11-128B16.5, CASP8AP2, PPP1R2B, BCLAF3, TEN1, RFX4, DUXAP9, ZNF778, GAPDHS, AC000095.12, CSPG4P11, ZRANB1, PTCH2, CT83, RP3-511B24.5, DEFB109B, ADRB3, ZMYND10, SNX18P3, PPP1R2, NR2E3, RP11-307F22.2, CD99P1, SPOPL, GS1-259H13.13,
RP11-104G3.2, SETMAR, DENND6A, TMF1, ZNF710, RP11-15H20.8, SUGT1P1, RP11-322N21.2, ADAM20P1, VPS11, AC093642.5, RP11-123K3.4, RP11-73B2.6, CCDC192, ENO4, ZNF519, DCAF8L2, PDPR, SMIM2, CTD-2649C14.1, NPPA, NUDT3, CTD-2313N18.7, RP11-69H7.2
